DEVELOPMENTAL DELAY, INTELLECTUAL DISABILITY, OBESITY, AND DYSMORPHIC FEATURES
Rattus norvegicus, Rat Genome Database disease ontology annotations

A disorder characterized by global developmental delay apparent from infancy, intellectual disability or learning difficulties, behavioral abnormalities, dysmorphic features, and obesity.

Identifier: DOID:9000949
Synonyms: CHUNG-JANSEN SYNDROME; DEVELOPMENTAL DELAY, INTELLECTUAL DISABILITY, OBESITY, AND DYSMORPHISM; DIDOD; PHIP-RELATED BEHAVIORAL PROBLEMS-INTELLECTUAL DISABILITY-OBESITY-DYSMORPHIC FEATURES SYNDROME; PHIP-RELATED CONDITION; PHIP-RELATED DISORDER
Parent terms: is a intellectual disability; is a Developmental Disabilities; is a obesity
Evidence codes: ISO sequence orthology

Genes annotated directly (2):
- Irak1bp1 (interleukin-1 receptor-associated kinase 1 binding protein 1): ISO from ClinVar PMID:28492532
- Phip (PHIP subunit of CUL4-Ring ligase complex): ISO from OMIM; ISO from ClinVar PMID:16199547
